# organophosphate catabolic process

Organism: Macaca mulatta
Source: Gene Ontology annotations
Aspect: biological process
Evidence codes: IEA electronic annotation

The chemical reactions and pathways resulting in the breakdown of organophosphates, any phosphate-containing organic compound.

Genes annotated directly (1):
- PON1 (paraoxonase 1): involved in, IEA

Further genes annotated to more specific terms (143):
DNPH1, ADPGK, NT5C2, PLA2G4C, ENO1, ENTPD4, ADA, ABHD16A, PDE2A, PDE4C, NUDT10, NUDT4, ENO2, PLA2G15, SMPDL3A, LOC718510, HK3, DPYS, NUDT12, VCP, SARM1, PLA2G6, PLCG2, LOC694593, FHIT,
TPI1, HPRT1, NUDT7, LOC710798, ENPP2, HINT1, PDE2A3, PGK2, PFKFB2, PNPLA7, DCTPP1, ALDOA, PDE4B, PLA2G4B, GDA, ANGPTL3, ARAP1, NNMT, NUDT5, pgi, PDE8A, GCK, PNLIPRP2, ACOT7, LOC714548,
DERA, PDE4D, HDDC2, HK2, ALDOB, UPP2, PLA2G7, NT5DC4, LOC717517, PFKP, ENTPD8, UPP1, PDE4A, PGAM2, NUDT18, DPYD, UCP2, VNN1, PARP6, LOC695959, ENTPD2, ABHD12, AMPD3, PLA2G5, PLD2,
GPD1, NUDT8, ITPA, PLA2G4F, SAMHD1, PLA2G4A, GAPDHS, A0A5F7ZE21, PGK1, PLPP6, NUDT15, PKM, ENTPD7, ENO4, DUT, NT5C, GDPD3, MMUT, SMPD1, SMPD2, GDPD1, NT5C1A, PLA2G4E, ASAH1, NUDT3,
AGGF1, PRDX6, GPD1L, ENO3, ENTPD1, UPB1, GPI, ABHD12B, NT5M, CDA, PKLR, PLD1, SMPD4, PLCG1, PLA2G4D, A0A5F7ZFW5, SMPD3, PARP14, APOA2, PDE8B, LOC696959, HK1, HKDC1, LOC704249, CNP,
FITM2, PFKM, ENTPD5, SYNJ1, ABHD16B, A0A1D5R147, PGAM1, BPGM, NT5E, PNPLA8, ALDOC, ENTPD3, GPCPD1, PFKL, XDH, GAPDH, ABHD6, PDE9A

Identifier: GO:0046434
Synonyms: organophosphate breakdown; organophosphate catabolism; organophosphate degradation
Parent terms: is a catabolic process; is a organophosphate metabolic process
Child terms with annotated genes: phospholipid catabolic process (39); glycerol-3-phosphate catabolic process (2); deoxyribose phosphate catabolic process (22); inositol phosphate catabolic process (4); nucleoside phosphate catabolic process (101)
